abnormal wound healing
Mus musculus, Mouse Genome Informatics, Mammalian Phenotype annotations of single-gene genotypes

aberrant process of repair of trauma to any tissues of the body, especially that caused by physical means

Identifier: MP:0005023
Parent terms: is a abnormal response to injury
Child terms with annotated genes: impaired wound healing (40); enhanced wound healing (27); delayed wound healing (51); abnormal bone healing (13); abnormal vascular wound healing (60); abnormal cornea wound healing (6)

Genes whose perturbation gives this phenotype (16):
- Gsn (gelsolin): Gsn<tm1Djk>/Gsn<tm1Djk> PMID:7720072
- Cpb2 (carboxypeptidase B2): Cpb2<tm1Jcmm>/Cpb2<tm1Jcmm> PMID:14521589
- Fga (fibrinogen alpha chain): Fga<tm1Jld>/Fga<tm1Jld> PMID:8929539
- Il6ra (interleukin 6 receptor, alpha): Il6ra<tm1.2Drew>/Il6ra<tm1.2Drew> PMID:20483735
- Ppm1a (protein phosphatase 1A, magnesium dependent, alpha isoform): Ppm1a<tm1.1Xya>/Ppm1a<tm1.1Xya> PMID:21990361
- Slpi (secretory leukocyte peptidase inhibitor): Slpi<tm1Smw>/Slpi<tm1Smw> PMID:11017147
- Il22 (interleukin 22): Il22<tm1Vlcg>/Il22<tm1Vlcg> PMID:23223145
- Rac2 (Rac family small GTPase 2): Rac2<tm1Mddw>/Rac2<tm1Mddw> PMID:18068132
- Ccr2 (C-C motif chemokine receptor 2): Ccr2<tm1.1Mpa>/Ccr2<tm1.1Mpa> PMID:22577176
- F9 (coagulation factor IX): F9<tm1Ver>/F9<tm1Ver> PMID:9326649
- Spp1 (secreted phosphoprotein 1): Spp1<tm1Blh>/Spp1<tm1Blh> PMID:9525990
- Ptgs1 (prostaglandin-endoperoxide synthase 1): Ptgs1<tm1Unc>/Ptgs1<tm1Unc> PMID:12118094
- Plec (plectin): Plec<tm3Gwi>/Plec<tm3Gwi> PMID:16344482
- Mdk (midkine): Mdk<tm1Tmu>/Mdk<tm1Tmu> PMID:15047154
- Ptgs2 (prostaglandin-endoperoxide synthase 2): Ptgs2<tm1Unc>/Ptgs2<tm1Unc> PMID:12118094
- Hspb1 (heat shock protein family B (small) member 1): Hspb1<tm1.1Jdn>/Hspb1<tm1.1Jdn> PMID:24143227

Further genes annotated to more specific terms (159):
Abcb5, Abhd2, Ace2, Adam29, Adam9, Adamts7, Adipoq, Aebp1, Ager, Aimp1, Ankrd1, Anxa1, Apex1, Apoa1, Arhgap1, Arpc3, B4galt1, Bmal1, Bmp5, Bnc1, Bub1b, Cav1, Ccdc88c, Ccl2, Ccm2l,
Ccn3, Cd44, Cdkn1b, Ceacam1, Clec11a, Clic4, Cmah, Cnn1, Cnn2, Col1a1, Col9a1, Comp, Coro7, Cplane1, Csrp1, Csrp2, Cx3cr1, Cxcr2, Daam1, Dact2, Ddr2, Dlc1, Dst, Dysf, Egr1,
Eln, Eppk1, Esr1, Esr2, F2r, F3, Fbln5, Fgf2, Flii, Fn1, Gab1, Gas5, Gipc1, Gja1, Gjb3, Gpa33, Gsk3b, Gt(ROSA)26Sor, Hprt1, Ier3, Ifi27, Il10, Il1b, Il1r1, Il1rn,
Il6, Irf1, Irs1, Irs2, Itgb3, Jdp2, Klf5, Krt15, Krt6a, Lep, Lepr, Lgals7, Lpp, Lum, Lypd3, Map3k1, Mir143, Mir145a, Mirc32, Mmp11, Mmp13, Mmp3, Mmp7, Mmp9, Myh11,
Nbeal2, Ncf1, Ncoa6, Ngfr, Nlrp6, Nono, Nos1, Nos2, Nos3, Nox1, Npl, Parp1, Penk, Pgf, Pgr, Plet1, Plg, Plxnd1, Ppara, Ppard, Prkar1a, Prkcb, Prkch, Prmt2, Prss8,
Rhbdf2, Rock1, Rras, Scarb1, Scpep1, Sdc1, Sdc2, Sdc4, Serpind1, Serpine1, Skp2, Smad3, Sorbs3, Sorl1, Sparc, Stmn1, Suco, Tgfb1i1, Tgfbi, Tgfbr1, Thbs2, Thbs4, Tincr, Tlr3, Tlr4,
Tnf, Tpm2, Trp53, Trp63, Uhmk1, Vcan, Vil1, Wfdc1, Zeb1
